microRNA set: GO0030502 negative regulation of bone mineralization
Species: Homo sapiens
Database: miEAA, miRWalk GO mature

microRNAs (33):
hsa-let-7a-5p, hsa-let-7b-5p, hsa-let-7c-5p, hsa-let-7f-5p, hsa-miR-1-3p, hsa-miR-101-3p, hsa-miR-106b-3p, hsa-miR-107, hsa-miR-124-3p, hsa-miR-125b-5p, hsa-miR-138-5p, hsa-miR-145-5p, hsa-miR-18a-5p, hsa-miR-191-5p, hsa-miR-192-5p, hsa-miR-199a-5p, hsa-miR-199b-5p, hsa-miR-20a-5p, hsa-miR-20b-5p, hsa-miR-21-5p, hsa-miR-215-5p, hsa-miR-23b-3p, hsa-miR-26b-5p, hsa-miR-320a-3p, hsa-miR-328-3p,
hsa-miR-335-5p, hsa-miR-33a-5p, hsa-miR-346, hsa-miR-424-5p, hsa-miR-425-5p, hsa-miR-519c-3p, hsa-miR-598-3p, hsa-miR-615-3p
